OXNAD1 (Homo sapiens): relations recorded in MSigDB transcription factor motif sets

OXNAD1 has its expression controlled by ATF2; CREB1; CUX1; E4F1; HLF.